nucleoside phosphate biosynthetic process
Mus musculus, Gene Ontology annotations

The chemical reactions and pathways resulting in the formation of a nucleoside phosphate.

Identifier: GO:1901293
Synonyms: nucleoside phosphate anabolism; nucleoside phosphate biosynthesis; nucleoside phosphate formation; nucleoside phosphate synthesis
Parent terms: is a nucleoside phosphate metabolic process; is a nucleobase-containing compound biosynthetic process; is a organophosphate biosynthetic process
Child terms with annotated genes: nucleoside monophosphate biosynthetic process (51); nucleoside diphosphate biosynthetic process (13); purine nucleoside triphosphate biosynthetic process (93); pyrimidine nucleoside triphosphate biosynthetic process (21); nucleotide biosynthetic process (216); ribonucleoside triphosphate biosynthetic process (100); nucleotide-sugar biosynthetic process (27); coenzyme A biosynthetic process (12); nucleoside bisphosphate biosynthetic process (2); acyl-CoA biosynthetic process (35)
Aspect: biological process
Evidence codes: IEA electronic annotation; ISO sequence orthology

Genes annotated directly (1):
- Dck (deoxycytidine kinase): involved in, IEA; ISO

Further genes annotated to more specific terms (288):
Ndufa10, Ndufv2, mt-Nd2, Aldoa, Nmnat3, Guk1, Cartpt, Slc25a13, Dld, Elovl3, Atp5f1c, Letmd1, mt-Nd3, Ptger3, Papss1, Nppc, Nadsyn1, Adcy2, Dip2a, Naprt, Acacb, Ndufs2, Fam3a, Acaca, Kars1,
Acly, Atp5mc2, Ndufb11, Ndufv1, Atp5me, Cox6b2, Ampd2, Uap1, Ndufb7, Nme5, Acss1, Atp5f1a, Prps2, Gfus, Ndufa9, Ctps2, Rrm1, Umps, Slc25a16, Adss1, Rrm2, Ptger2, Ndufb5, Pank1, Nudt2,
Acss2, Aprt, Elovl1, Ptger4, Dhodh, Adcy7, Ido1, Gars1, Nmrk1, Fcsk, Ak2, Pank3, Shmt1, Bcl2l13, Mlycd, Ppcs, Ppat, Ndufs5, Mthfd1, Gfpt2, Fasn, Tk1, Ndufb9, Ndufa3, Ampd3,
Uck2, Dcakd, Atic, Ldhc, Adcy9, Idh2, Gmppa, Ndufb1, Upp2, Dtymk, Nans, Cad, Acsl5, Nme4, Ndufc1, Pmm2, Ndufc2, Gucy1a2, Gmpr, Sdhd, Ndufv3, Ldhd, Haao, Nmnat2, Kmo,
Coasy, Uxs1, Nmnat1, Slc35c1, Rrm2b, Gnpda2, Elovl7, Adcyap1, Sdhc, Adsl, Ndufs6, Sdha, Acat1, Entpd8, Mpc1, Atp5f1d, Prpsap2, Stoml2, Nppb, Kynu, Pth2, Nme7, Atp5mf, Ndufa8, Ostn,
mt-Atp8, Acsl4, Uprt, Ndufa12, Gmps, Nmrk2, Cda, Npr3, mt-Nd1, Dguok, Rfk, Mcee, Slc25a42, Prps1, Ak1, Ppcdc, Dlst, Pgm3, Pank4, Gucy2f, Adss2, Cdadc1, Hprt1, Cox11, Dctd,
Tbpl1, Ndufs4, Ndufa1, Uap1l1, Gucy2e, Gucy2d, Gart, Ndufa5, Mmut, Flad1, Ogdh, Nadk, Mpc2, Ndufs1, Pdha1, Gucy2c, Cmpk2, Elovl6, Adcy1, Prps1l1, Nppa, Gmppb, Adcy8, Adcy4, Atp5mc1,
Qprt, Elovl4, Pdhb, Nagk, Ak3, mt-Nd5, Adcy3, Gucy1a1, Gmpr2, Hk1, Atp5pd, Pnp, Ndufa11, Adcyap1r1, Pdha2, Tk2, Pdhx, Adcy10, Slc25a51, Elovl5, Gne, Atp5mc3, Ak4, Ndufa6, Atp5pf,
Ndufs8, Ndufs7, Atp5f1b, Fpgt, Gucy1b2, Impdh2, Afmid, Gucy2g, Ndufb4, Ndufb10, Adcy6, Gmds, Tgfb1, Ndufa7, Ido2, Npr1, Dlat, Mapk1, Atp5po, Pnp2, Nme2, Gfpt1, Pmm1, Lipa, Ndufb8,
Prps1l3, Atp5mg, mt-Atp6, Cmas, Ctps1, Nme1, Ndufb3, Impdh1, Acot7, Nme9, Sdhb, mt-Nd4l, Cmpk1, Aspdh, Papss2, Ugdh, Nampt, Mpi, mt-Nd4, Ndufa2, Gcdh, Adk, Npr2, Gucy1b1, Tyms,
Uck1, Pcca, Gnpda1, Atp5pb, Ampd1, Nme6, Ndufb6, Prpsap1, Acsl1, Nme3, Ndufs3, Pfas, Ndufa13, Adcy5, Dut, Upp1, Oas1a, Acsl6, Pank2, Ada, Atp5f1e, G6pdx, Paics, Gnpnat1, Nanp,
Mims2, Oasl2, Slc4a7, Ak9, Ednrb, Atg5lrt, Ntsr1, Fuom, Uckl1, Ndufb2, Vdac1, mt-Nd6, Ndufab1
